Compounds and their targets, DGIdb
Organism: Homo sapiens

RP-6306: FBXW7 (JAX-CKB)
HDAC INHIBITOR REC-2282: FBXW7 (JAX-CKB); KMT2D (CIViC)
BSAB (CD89-CD20): FCAR (antibody; GuideToPharmacology); MS4A1 (antibody; GuideToPharmacology)
BENZYLPENICILLOYL POLYLYSINE: FCER1A (TEND, TdgClinicalTrial); FCER1G (TEND, TdgClinicalTrial)
R112: FCER1A (TdgClinicalTrial); FCER1G (TdgClinicalTrial); MS4A2 (TdgClinicalTrial)
IGE HEAVY CHAIN: FCER1A (agonist; GuideToPharmacology); FCER2 (agonist; GuideToPharmacology)
GOMILIXIMAB: FCER2 (inhibitor; ChEMBL, TTD, TdgClinicalTrial)
MGD-010: FCGR2B (TTD); CD79B (TTD)
VALZIFLOCEPT: FCGR2B (TdgClinicalTrial); FCGR2A (TTD); MAPK12 (TTD)
OBEXELIMAB: FCGR2B (inhibitor; ChEMBL); CD19 (inhibitor; ChEMBL)
MATRIX METALLOPROTEINASE INHIBITOR: FCGR3A (NCI)
RECOMBINANT FLT3 LIGAND: FCGR3A (NCI); CBL (NCI); BAX (NCI)
IL-18: FCGR3A (NCI); CGA (NCI); FCGR3B (NCI)
AFM-13: FCGR3A (TTD)
GMA-161: FCGR3A (TTD)
BETA-GLUCAN: FCGR3B (NCI); CXCL2 (NCI)
DX-2507: FCGRT (antibody; GuideToPharmacology)
ZILTIVEKIMAB: FCGRT (antibody; GuideToPharmacology); IL6 (binder; ChEMBL, TTD)
NIPOCALIMAB: FCGRT (inhibitor; ChEMBL)
ORILANOLIMAB: FCGRT (inhibitor; ChEMBL)
BATOCLIMAB: FCGRT (inhibitor; ChEMBL)
LAPAQUISTAT ACETATE: FDFT1 (inhibitor; ChEMBL)
COMPOUND 21 [PMID: 19191557]: FDFT1 (inhibitor; GuideToPharmacology)
COMPOUND 4Q [PMID: 7650673]: FDFT1 (inhibitor; GuideToPharmacology)
COMPOUND 13 [PMID: 19456099]: FDFT1 (inhibitor; GuideToPharmacology)
COMPOUND 3A [PMID: 12238936]: FDFT1 (inhibitor; GuideToPharmacology)
COMPOUND 6 [PMID: 7629799]: FDFT1 (inhibitor; GuideToPharmacology)
ZARAGOZIC ACID A: FDFT1 (inhibitor; GuideToPharmacology)
BPH-830: FDFT1 (inhibitor; GuideToPharmacology)
COMPOUND 15 [PMID: 19456099]: FDFT1 (inhibitor; GuideToPharmacology)
COMPOUND 35 [PMID: 19191557]: FDFT1 (inhibitor; GuideToPharmacology)
COMPOUND 4G [PMID: 17709461]: FDFT1 (inhibitor; GuideToPharmacology)
COMPOUND 3 [PMID: 19191557]: FDFT1 (inhibitor; GuideToPharmacology)
E5700: FDFT1 (inhibitor; GuideToPharmacology)
1-ALLYL-2-[3-(ISOPROPYLAMINO)PROPOXY]-9H-XANTHEN-9-ONE: FDFT1 (inhibitor; GuideToPharmacology)
COMPOUND 15A [PMID: 22464687]: FDFT1 (inhibitor; GuideToPharmacology)
COMPOUND 3F [PMID: 12238936]: FDFT1 (inhibitor; GuideToPharmacology)
COMPOUND 19 [PMID: 19191557]: FDFT1 (inhibitor; GuideToPharmacology)
NB-598: FDFT1 (inhibitor; GuideToPharmacology)
COMPOUND 32 [PMID: 19191557]: FDFT1 (inhibitor; GuideToPharmacology)
